microRNA set: megasporocyte nucleus (GO:0043076)
Species: Homo sapiens
Database: miEAA, GO Annotations indirect mature

microRNAs (154):
hsa-miR-106a-5p, hsa-miR-106b-5p, hsa-miR-1247-3p, hsa-miR-1249-5p, hsa-miR-1271-3p, hsa-miR-1273h-5p, hsa-miR-1287-3p, hsa-miR-1298-5p, hsa-miR-1321, hsa-miR-138-1-3p, hsa-miR-149-3p, hsa-miR-150-5p, hsa-miR-16-1-3p, hsa-miR-17-5p, hsa-miR-1827, hsa-miR-186-3p, hsa-miR-1910-3p, hsa-miR-196a-5p, hsa-miR-197-3p, hsa-miR-1976, hsa-miR-20a-5p, hsa-miR-20b-5p, hsa-miR-212-5p, hsa-miR-221-5p, hsa-miR-24-3p,
hsa-miR-2467-3p, hsa-miR-302a-3p, hsa-miR-302a-5p, hsa-miR-302b-3p, hsa-miR-302c-3p, hsa-miR-302d-3p, hsa-miR-302e, hsa-miR-30b-3p, hsa-miR-30c-1-3p, hsa-miR-30c-2-3p, hsa-miR-3122, hsa-miR-3150b-3p, hsa-miR-3159, hsa-miR-3187-3p, hsa-miR-3190-5p, hsa-miR-320a-3p, hsa-miR-320e, hsa-miR-361-3p, hsa-miR-3612, hsa-miR-3614-5p, hsa-miR-3622b-5p, hsa-miR-3663-5p, hsa-miR-3675-3p, hsa-miR-3679-3p, hsa-miR-3689a-3p,
hsa-miR-3689b-3p, hsa-miR-3689c, hsa-miR-372-3p, hsa-miR-373-3p, hsa-miR-377-5p, hsa-miR-3913-5p, hsa-miR-3922-5p, hsa-miR-3926, hsa-miR-421, hsa-miR-4252, hsa-miR-4253, hsa-miR-4257, hsa-miR-4279, hsa-miR-4286, hsa-miR-4433a-3p, hsa-miR-4435, hsa-miR-4438, hsa-miR-450a-1-3p, hsa-miR-4510, hsa-miR-4537, hsa-miR-4662a-5p, hsa-miR-4684-5p, hsa-miR-4701-5p, hsa-miR-4710, hsa-miR-4716-5p,
hsa-miR-4722-3p, hsa-miR-4728-5p, hsa-miR-4739, hsa-miR-4743-5p, hsa-miR-4755-3p, hsa-miR-4756-5p, hsa-miR-4757-5p, hsa-miR-4768-3p, hsa-miR-4781-3p, hsa-miR-4784, hsa-miR-4793-5p, hsa-miR-483-3p, hsa-miR-483-5p, hsa-miR-505-3p, hsa-miR-513c-5p, hsa-miR-514b-5p, hsa-miR-519a-3p, hsa-miR-519b-3p, hsa-miR-519c-3p, hsa-miR-519d-3p, hsa-miR-520a-3p, hsa-miR-520b-3p, hsa-miR-520c-3p, hsa-miR-520d-3p, hsa-miR-520e-3p,
hsa-miR-520g-3p, hsa-miR-520h, hsa-miR-526b-3p, hsa-miR-548at-5p, hsa-miR-548s, hsa-miR-550a-3-5p, hsa-miR-550a-5p, hsa-miR-550b-2-5p, hsa-miR-588, hsa-miR-6086, hsa-miR-6127, hsa-miR-6129, hsa-miR-6130, hsa-miR-6131, hsa-miR-6133, hsa-miR-619-5p, hsa-miR-630, hsa-miR-650, hsa-miR-6500-3p, hsa-miR-6502-3p, hsa-miR-6504-3p, hsa-miR-6511a-5p, hsa-miR-6513-5p, hsa-miR-6727-3p, hsa-miR-6731-5p,
hsa-miR-6744-3p, hsa-miR-6747-3p, hsa-miR-6758-5p, hsa-miR-6760-5p, hsa-miR-6778-3p, hsa-miR-6779-5p, hsa-miR-6780a-5p, hsa-miR-6785-5p, hsa-miR-6788-5p, hsa-miR-6797-5p, hsa-miR-6799-5p, hsa-miR-6807-5p, hsa-miR-6813-3p, hsa-miR-6832-5p, hsa-miR-6856-5p, hsa-miR-6862-5p, hsa-miR-6873-5p, hsa-miR-6878-3p, hsa-miR-6883-5p, hsa-miR-6889-3p, hsa-miR-7106-5p, hsa-miR-7151-3p, hsa-miR-7159-5p, hsa-miR-765, hsa-miR-7855-5p,
hsa-miR-8073, hsa-miR-8085, hsa-miR-887-5p, hsa-miR-93-5p
